decreased embryonic epiblast cell proliferation
Mus musculus (genes given as human orthologs), Harmonizome dataset MPO Gene-Phenotype Associations

reduction in the expansion rate of the embryonic epiblast cells by cell division (Mammalian Phenotype Ontology, MP_0011192)

Link: http://www.informatics.jax.org/searches/Phat.cgi?id=MP:0011192
Set type: phenotype
Association: gene-phenotype associations from phenotyping studies of knockout mice
Measurement: association by various assays depending on phenotype

Genes (7):
DIDO1, SMAD4, GTF2I, TBXT, TPT1, FOXD3, BMPR1A
